# Variola virus hypothetical protein (gene: D9L)

Organism: Homo sapiens
Source: Enrichr library Virus-Host PPI P-HIPSTer 2020
Set type: human proteins that interact, or are predicted to interact, with a virus or viral protein
Resource: http://phipster.org/

Genes (11):
APP, BBC3, EP300, GRB2, SRC, STAT1, STAT3, YWHAB, YWHAE, YWHAG, YWHAZ
